Organism: Homo sapiens
Source: Gene Ontology annotations
Aspect: biological process
Evidence codes: IC inferred by curator; IEA electronic annotation; ISS sequence or structural similarity

Genes annotated directly (2):
- CLN3 (CLN3 lysosomal/endosomal transmembrane protein, battenin): involved in, ISS; IEA
- SYT11 (synaptotagmin 11): involved in, IC

Further genes annotated to more specific terms (1):
- PLA2G5 (phospholipase A2 group V)

GO term: regulation of phagosome maturation
Any process that modulates the frequency, rate or extent of phagosome maturation.
Identifier: GO:1905162
Parent terms: is a regulation of organelle organization
Regulates: regulates phagosome maturation
Child terms with annotated genes: positive regulation of phagosome maturation (1)
